Fat cell (adipocyte), Adipose tissue
Mus musculus, CellMarker 2.0

Cell Ontology: CL:0000136
Papers: Skeletal muscle mitochondrial uncoupling drives endocrine cross-talk through the induction of FGF21 as a myokine. American journal of physiology. Endocrinology and metabolism 2013 (PMID 24347058) | Muscle Regeneration with Intermuscular Adipose Tissue (IMAT) Accumulation Is Modulated by Mechanical Constraints. PloS one 2015 (PMID 26629696) | Muscle wasting and adipose tissue browning in infantile nephropathic cystinosis. Journal of cachexia, sarcopenia and muscle 2016 (PMID 27493869)
Tissue: Adipose tissue
Condition: normal

Marker genes (7):
- Cidea (cell death-inducing DNA fragmentation factor, alpha subunit-like effector A): experiment (PMID 24347058)
- Fabp4 (fatty acid binding protein 4, adipocyte): experiment (PMID 26629696)
- Perilipin: experiment (PMID 26629696)
- Tbx1 (T-box 1): experiment (PMID 27493869)
- Tmem26 (transmembrane protein 26): experiment (PMID 27493869)
- Tnfrsf9 (tumor necrosis factor receptor superfamily, member 9): experiment (PMID 27493869)
- Ucp1 (uncoupling protein 1 (mitochondrial, proton carrier)): experiment (PMID 24347058)
